# PMC9360325-DataSheet 3.xlsx-DEGs DLPSvsMLPS 54DOWN-Data File S3D Downregulated DEGs In DCATH-2 Trained LPS-stimulated dTHP-1 Cells IRF6

Organism: Homo sapiens
Source: Enrichr library Rummagene transcription factors
Set type: gene sets mined from supplementary tables of open-access papers
Resource: https://rummagene.com/

Genes (64):
SYT4 EHF OLFML3 CASS4 MYO7A KL DIO2 FSD1L RBKS PITPNM3 FCGR3B LILRB2 IL2RA LILRA6 SLA ADAM19 GPR183 TUBA1A SELENOP MARCHF1 HLA-DRB1 SYTL3 LILRB5 IRF4 BLNK
TMPRSS13 C1QC HLA-DRB4 LGI2 CRLF2 LILRA3 SLC16A10 ENHO AGR2 GSDMA RNASE1 LILRA2 LILRB1 LILRA4 ADAMTS17 IGF1 HLA-DRB3 KLHL29 F13A1 CIITA GPR158 FCGR3A MMP19 SORCS1 FOLR2
LILRA5 EDN1 CD86 CTHRC1 HLA-DRA HLA-DRB5 FOLR3 GABRB2 C1QA SLC7A8 TLR8 GGTA1 LILRA1 FSTL3

Study: PMC9360325
